Organism: Homo sapiens
Source: HGNC gene groups

Members (4):
NXPH4 NXPH3 NXPH1 NXPH2

Gene group: Neurexophilins (NXPH)
References: PMID:9570794.
Identifier: HGNC group 2315
Parent terms: subgroup of Neurexophilin domain containing (NXP)
